GOMF_BETA_N_ACETYLGLUCOSAMINYLGLYCOPEPTIDE_BETA_1_4_GALACTOSYLTRANSFERASE_ACTIVITY
Homo sapiens, MSigDB 2026.2.Hs, GO molecular function

beta-N-acetylglucosaminylglycopeptide beta-1,4-galactosyltransferase activity

Exact source: GO:0003831

Members (5):
B4GALT1, B4GALT2, B4GALT3, B4GALT4, B4GALT7
